Organism: Homo sapiens
Source: DisGeNET, all sources
Class: Congenital Abnormality

Score 0.3 or more (39):
IRF6, TP63, MSX1, NECTIN1, BMP4, FGFR1, PTCH1, PHF8, ABCA4, TFAP2A, FGF8, GRHL3, MTHFR, SUMO1, FGF3, FGF7, FGF10, FGFR2, MTR, SLC19A1, TCN2, TYMS, MAFB, TBX22, FGF2,
FGF9, FGFR3, MYC, NOS3, TFAP2B, THAS, SPRY2, MTHFS, BHMT2, PLEKHA5, ESRP2, FBXO11, PLEKHA7, RSPO2

Score 0.1 to 0.3 (154):
CDH1, GJA1, RPL5, NTN1, VAX1, ACTB, CLK3, COL8A1, CTBP1, DHODH, EFNB1, EIF2S3, EPHA3, ESRRG, EVC, FKTN, GPC4, FGD1, FOXC2, FLII, FLNB, GPC3, GLI3, MKNK2, NRG1,
JUP, LETM1, LMX1B, MEIS2, MEOX1, MID1, MSX2, NBN, PAX3, PAX7, MASP1, PTPN11, RPS19, RPS26, SHH, STK3, TBX2, TCOF1, TGFA, UBB, WHCR, NSD2, NELFA, WNT3, ZIC2,
NAA10, TRRAP, PTCH2, MTMR3, LARGE1, ARHGAP29, POLR1C, GOSR2, DEPDC5, SEMA3E, SFI1, MED12, SF3B4, SEMA4D, DEAF1, COLEC10, POMT1, ARID3B, STAG2, RAI1, CPLX1, TXNL4A, FILIP1L, CILK1, IQSEC2,
RPGRIP1L, SPECC1L, GRIP1, TGDS, SH3BP4, RAD54B, NIPBL, VIRMA, C2CD3, NSMF, PHGDH, UTP25, INTU, POMT2, NSDHL, CDON, POLR1D, SUFU, FGFRL1, RIPK4, WNT4, TMCO1, GNB1L, BCOR, MKS1,
IFT57, DYNC2I1, FAABTP, SLC29A3, CHD7, KLHL7, SMG9, NUP107, SALL4, ARHGAP31, WDR35, TXNDC16, IFT80, SHROOM3, ZSWIM6, SHTN1, EPG5, THADA, SMOC1, PORCN, CPLANE1, COLEC11, FKRP, DYNC2H1, TCTN2,
NAA25, FRAS1, TRAF3IP3, CYRIA, JAM3, CMSS1, ADTRP, UBL7, SLC25A21, DYNC2I2, PROKR2, EVC2, CCDC26, AMER1, B3GLCT, CEP120, ESCO2, VPS13B, ASXL1, TMCO4, SYT14, KANSL1, LINC01091, CYP26C1, FREM2,
LINC02898, ZFHX4-AS1, FSBP, LINC01899

Score below 0.1, mostly text-mined (62):
CALML3, CSRP3, COTL1, TGFB3, RUNX2, FOXE1, NHLH1, CRNKL1, MMP9, CRISPLD2, MIR497, NAT2, BCL3, SLC31A1, DEFB1, DMD, ELAVL2, EPHB3, ERBB4, F13A1, FGF1, FPGS, GABRB3, GAD1, GSTM1,
GSTT1, MMP1, NEK2, PAX9, PDPK1, RARA, RBP4, RFC1, RPE65, RYK, CCL2, TACC1, TBCA, TGFB1, THRA, UVRAG, WNT9B, XCE, SMC1A, AXIN2, TTF2, FGF18, NR1D1, GADD45G, CKAP4,
GREM1, TOX3, DROSHA, HHAT, BARX1, PDGFC, MYH14, WNT10A, COL21A1, MIR16-2, MIR27B, MIR655

Disease: Cleft upper lip
UMLS: C0008924
